Disease: pseudohypoparathyroidism type 1C
Species: Danio rerio
Database: Alliance of Genome Resources disease annotations
Description: A pseudohypoparathyroidism that has material basis in a heterozygous mutation on the maternal allele of the GNAS gene on chromosome 20q13.
Identifier: DOID:0051013
Synonyms: PHP1C; PHP IC; Pseudohypoparathyroidism Type IC
Parent terms: is a pseudohypoparathyroidism
Evidence codes: IEA electronic annotation

Associated genes (1):
- gnas (GNAS complex locus): implicated via orthology, IEA based on GNAS (Hsa)
